# Immunodeficiency 77

Organism: Rattus norvegicus
Source: Rat Genome Database disease ontology annotations
Evidence codes: ISO sequence orthology

An immunologic disorder characterized by recurrent and persistent polymicrobial infections with multiple unusual organisms. Caused by heterozygous mutation in the MPEG1 gene on chromosome 11q12. (OMIM)

Genes annotated directly (1):
- Mpeg1 (macrophage expressed 1): ISO from OMIM; ISO from ClinVar PMID:25741868

Identifier: DOID:9001958
Synonyms: IMD77; MPEG1-RELATED CONDITION
Parent terms: is a primary immunodeficiency disease
